Organism: Homo sapiens
Source: GeneSigDB
Tissue: Bladder
Study organism: Human
Platform: affy_U133Plus2
Source paper: PMID 17952126, Table21

Genes (41):
MT1X, TNFRSF11B, DDAH2, VEGFA, RSAD2, GCLC, AKR1C2, SIM2, SOD2, ABCA1, EREG, AKR1C3, H2BC7, CSF2, PTGS1, CLDN14, MMP13, GCLM, ANXA10, SQSTM1, TFPI2, CXCL8, STK3, KLF11, TLR2,
HMOX1, CLCF1, NQO1, CEBPD, PLA2G4A, RELN, HPGD, PTGS2, INSR, NFE2L2, PTHLH, FTH1, PLAGL2, TXNRD1, H2AC19, RGL1

Signature: Bladder_Buytaert08_41genes
Table 2. Selection of hypericin-PDT-induced upregulated and p38MAPK-dependent genes
